langerhans-cell histiocytosis
Homo sapiens, Harmonizome dataset DISEASES Text-mining Gene-Disease Association Evidence Scores

A histiocytosis that is characterized by clonal proliferation of Langerhans cells. (Human Disease Ontology, DOID_2571)

Set type: disease
Association: gene-disease associations from automated text-mining of biomedical literature
Measurement: association by text-mining

Genes (118):
- CD207 (CD207 molecule)
- CD68 (CD68 molecule)
- CD1A (CD1a molecule)
- LYZ (lysozyme)
- DEAF1 (DEAF1 transcription factor)
- IFNE (interferon epsilon)
- S100A9 (S100 calcium binding protein A9)
- CD163 (CD163 molecule)
- OAT (ornithine aminotransferase)
- HAVCR1 (hepatitis A virus cellular receptor 1)
- FSCN1 (fascin actin-bundling protein 1)
- AVP (arginine vasopressin)
- ARAF (A-Raf proto-oncogene, serine/threonine kinase)
- CD34 (CD34 molecule)
- CEACAM6 (CEA cell adhesion molecule 6)
- KIAA1549 (KIAA1549)
- COX6CP4 (cytochrome c oxidase subunit 6C pseudogene 4)
- CD1C (CD1c molecule)
- TARM1 (T cell-interacting, activating receptor on myeloid cells 1)
- WDR76 (WD repeat domain 76)
- FSCN3 (fascin actin-bundling protein 3)
- CD4 (CD4 molecule)
- FSCN2 (fascin actin-bundling protein 2, retinal)
- ACP3 (acid phosphatase 3)
- FXYD5 (FXYD domain containing ion transport regulator 5)
- CD101 (CD101 molecule)
- IKBKG (inhibitor of nuclear factor kappa B kinase regulatory subunit gamma)
- CCNB3 (cyclin B3)
- IGKC (immunoglobulin kappa constant)
- MAP2K1 (mitogen-activated protein kinase kinase 1)
- LCP1 (lymphocyte cytosolic protein 1)
- PTGDS (prostaglandin D2 synthase)
- CSF2 (colony stimulating factor 2)
- VEGFD (vascular endothelial growth factor D)
- PTPRC (protein tyrosine phosphatase receptor type C)
- ITGAD (integrin subunit alpha D)
- STAB1 (stabilin 1)
- GSN (gelsolin)
- PHYH (phytanoyl-CoA 2-hydroxylase)
- TIMD4 (T cell immunoglobulin and mucin domain containing 4)
- ITGAM (integrin subunit alpha M)
- SLC6A19 (solute carrier family 6 member 19)
- GHRH (growth hormone releasing hormone)
- CD83 (CD83 molecule)
- CD7 (CD7 molecule)
- TP53 (tumor protein p53)
- CRNN (cornulin)
- CD209 (CD209 molecule)
- ALPG (alkaline phosphatase, germ cell)
- ALPP (alkaline phosphatase, placental)
- ALPL (alkaline phosphatase, biomineralization associated)
- PCNA (proliferating cell nuclear antigen)
- CCR7 (C-C motif chemokine receptor 7)
- HECA (HECA ribonucleoprotein granule regulator)
- ALYREF (Aly/REF export factor)
- STX11 (syntaxin 11)
- CTSE (cathepsin E)
- BCL2A1 (BCL2 related protein A1)
- DCK (deoxycytidine kinase)
- IL11 (interleukin 11)
- AVPR2 (arginine vasopressin receptor 2)
- CD1B (CD1b molecule)
- SEBOX (SEBOX homeobox)
- CCR6 (C-C motif chemokine receptor 6)
- ADRB1 (adrenoceptor beta 1)
- GPR83 (G protein-coupled receptor 83)
- TRH (thyrotropin releasing hormone)
- LDHAL6B (lactate dehydrogenase A like 6B)
- TMC6 (transmembrane channel like 6)
- FOXP3 (forkhead box P3)
- AR (androgen receptor)
- ANXA3 (annexin A3)
- DUX4L8 (double homeobox 4 like 8 (pseudogene))
- IL2RA (interleukin 2 receptor subunit alpha)
- LY75 (lymphocyte antigen 75)
- BCOR (BCL6 corepressor)
- CYS1 (cystin 1)
- CCL20 (C-C motif chemokine ligand 20)
- THEM4 (thioesterase superfamily member 4)
- LDHAL6A (lactate dehydrogenase A like 6A)
- ENO2 (enolase 2)
- MMP12 (matrix metallopeptidase 12)
- UNC13D (unc-13 homolog D)
- DUX4L6 (double homeobox 4 like 6 (pseudogene))
- FUT4 (fucosyltransferase 4)
- CCL1 (C-C motif chemokine ligand 1)
- POMC (proopiomelanocortin)
- CDH1 (cadherin 1)
- ITGA4 (integrin subunit alpha 4)
- CD5 (CD5 molecule)
- TNFRSF11B (TNF receptor superfamily member 11b)
- CST4 (cystatin S)
- TNFRSF8 (TNF receptor superfamily member 8)
- LPP (LIM domain containing preferred translocation partner in lipoma)
- SIX3 (SIX homeobox 3)
- TNFSF11 (TNF superfamily member 11)
- TNF (tumor necrosis factor)
- CD80 (CD80 molecule)
- PTPN3 (protein tyrosine phosphatase non-receptor type 3)
- CD40LG (CD40 ligand)
- CD86 (CD86 molecule)
- IFNA2 (interferon alpha 2)
- IL10 (interleukin 10)
- DSPP (dentin sialophosphoprotein)
- S100B (S100 calcium binding protein B)
- JAG2 (jagged canonical Notch ligand 2)
- CD40 (CD40 molecule)
- SPP1 (secreted phosphoprotein 1)
- JMJD6 (jumonji domain containing 6, arginine demethylase and lysine hydroxylase)
- POU5F1 (POU class 5 homeobox 1)
- UROS (uroporphyrinogen III synthase)
- SP100 (SP100 nuclear body protein)
- MKI67 (marker of proliferation Ki-67)
- CD38 (CD38 molecule)
- CEACAM8 (CEA cell adhesion molecule 8)
- LDHC (lactate dehydrogenase C)
- HBA1 (hemoglobin subunit alpha 1)
- RARA (retinoic acid receptor alpha)
